CD200
Homo sapiens, miEAA, miRTarBase mature

microRNAs (23):
- hsa-miR-3121-5p
- hsa-miR-4753-3p
- hsa-miR-4659a-3p
- hsa-miR-630
- hsa-miR-3679-3p
- hsa-miR-6805-3p
- hsa-miR-4659b-3p
- hsa-miR-6873-3p
- hsa-miR-942-5p
- hsa-miR-1260b
- hsa-miR-6817-3p
- hsa-miR-6875-3p
- hsa-miR-1260a
- hsa-miR-511-5p
- hsa-miR-6885-3p
- hsa-miR-6830-3p
- hsa-miR-532-3p
- hsa-miR-5691
- hsa-miR-6833-3p
- hsa-miR-4768-5p
- hsa-miR-1224-3p
- hsa-miR-7110-3p
- hsa-miR-130b-5p
